autosomal recessive spinocerebellar ataxia 32
Rattus norvegicus, Alliance of Genome Resources disease annotations

An autosomal recessive cerebellar ataxia characterized by onset of gait ataxia in the second or third decade of life that has material basis in homozygous or compound heterozygous mutation in the PRDX3 gene on chromosome 10q26.

Identifier: DOID:0070413
Synonyms: SCAR32
Parent terms: is a autosomal recessive cerebellar ataxia
Evidence codes: IEA electronic annotation

Associated genes (1):
- Prdx3 (peroxiredoxin 3): implicated via orthology, IEA based on PRDX3 (Hsa), Prx3 (Dme), prdx3 (Dre)
